Organism: Xenopus tropicalis
Source: Gene Ontology annotations
Aspect: biological process
Evidence codes: IBA biological aspect of ancestor; IEA electronic annotation; ISS sequence or structural similarity

Genes annotated directly (5):
- ago2 (argonaute 2, RISC catalytic component): acts upstream of or within, ISS; IEA | involved in, IBA
- lin28a (lin-28 homolog A): acts upstream of or within, ISS | involved in, IBA
- dicer1 (dicer 1, ribonuclease III): acts upstream of or within, IEA; ISS | involved in, IBA
- tarbp2 (TARBP2 subunit of RISC loading complex): acts upstream of or within, IEA
- drosha (drosha ribonuclease type III): acts upstream of or within, IEA | involved in, IBA

Genes annotated directly: involved in, IBA (4):
ago3, ago4, blvrb, lin28b

GO term: pre-miRNA processing
A process involved in the conversion of a pre-microRNA transcript into a mature microRNA molecule.
Identifier: GO:0031054
Synonyms: pre-microRNA processing
Parent terms: is a miRNA processing
